Organism: Homo sapiens
Source: Gene Ontology annotations
Aspect: molecular function
Evidence codes: IBA biological aspect of ancestor; IDA direct assay; IEA electronic annotation; IMP mutant phenotype

Genes annotated directly (4):
- METTL2A (methyltransferase 2A, tRNA N3-cytidine): enables, IMP PMID:28655767; IDA PMID:34268557; IBA; IEA
- METTL2B (methyltransferase 2B, tRNA N3-cytidine): enables, IMP PMID:28655767; IBA; IEA
- METTL6 (methyltransferase 6, tRNA N3-cytidine): enables, IDA PMID:32923617; IDA PMID:34268557; IDA PMID:34862464; IDA PMID:34922197; 1 more
- METTL8 (methyltransferase 8, tRNA N3-cytidine): enables, IDA (has input tRNA(Ser); has input tRNA(Thr)) PMID:34774131; IDA PMID:35017528; IEA

Complexes and other annotated entities (1):
- tRNA (cytosine(32)-N(3))-methytransferase complex: enables, IDA PMID:38918637

GO term: tRNA (cytidine-N3)-methyltransferase activity
Catalysis of the reaction: a cytidine in tRNA + S-adenosyl-L-methionine = an N3-methylcytidine in tRNA + H+ + S-adenosyl-L-homocysteine.
Identifier: GO:0052735
Synonyms: S-adenosyl-L-methionine:tRNA (cytosine-3-)-methyltransferase activity; S-adenosyl-L-methionine:tRNA cytosine-3-methyltransferase activity; transfer ribonucleate cytosine 3-methyltransferase activity; tRNA (cytidine-3-)-methyltransferase activity; tRNA (cytosine 3)-methyltransferase activity; tRNA (cytosine-3-)-methyltransferase activity
Parent terms: is a tRNA (cytidine) methyltransferase activity
